Organism: Xenopus tropicalis
Source: Gene Ontology annotations
Aspect: biological process
Evidence codes: IBA biological aspect of ancestor

Genes annotated directly (2):
- unc5a (unc-5 netrin receptor A): involved in, IBA
- unc5b (unc-5 netrin receptor B): involved in, IBA

GO term: anterior/posterior axon guidance
The process in which the migration of an axon growth cone is directed to a specific target site along the anterior-posterior body axis in response to a combination of attractive and repulsive cues. The anterior-posterior axis is defined by a line that runs from the head or mouth of an organism to the tail or opposite end of the organism.
Identifier: GO:0033564
Synonyms: anterior-posterior axon guidance; anterior/posterior axon pathfinding
Parent terms: is a axon guidance
